GO term: protein tetramerization
Species: Arabidopsis thaliana
Database: Gene Ontology annotations
Description: The formation of a protein tetramer, a macromolecular structure consisting of four noncovalently associated identical or nonidentical subunits.
Identifier: GO:0051262
Synonyms: protein tetramer assembly; protein tetramer biosynthesis; protein tetramer biosynthetic process; protein tetramer formation
Parent terms: is a protein complex oligomerization
Child terms with annotated genes: protein homotetramerization (9); protein heterotetramerization (1)
Aspect: biological process
Evidence codes: IDA direct assay; IEA electronic annotation; ISS sequence or structural similarity; TAS traceable author statement

Genes annotated directly (8):
- PPC1 (phosphoenolpyruvate carboxylase 1): involved in, IDA PMID:19228119
- TTL: involved in, IDA PMID:20167108
- PEPC1 (Pyridoxal phosphate phosphatase-related protein): involved in, ISS
- FUM2 (FUMARASE 2): involved in, IDA PMID:29688630; IEA
- AT4G04340 (ERD (early-responsive to dehydration stress) family protein): involved in, TAS PMID:25162526
- AT4G29530 (Pyridoxal phosphate phosphatase-related protein): involved in, ISS
- PS2: involved in, IDA PMID:21122813
- FUM1 (fumarase 1): involved in, IDA PMID:29688630; IEA

Further genes annotated to more specific terms (10):
GAPA, HDA15, AT1G01710, CPN20, DHNAT2, AT4G00520, MGL, MYC2, AARE, DHNAT1
